Organism: Mus musculus (genes given as human orthologs)
Source: Harmonizome dataset Allen Brain Atlas Adult Mouse Brain Tissue Gene Expression Profiles
Set type: tissue
Association: gene-tissue associations by differential expression of gene across tissues
Measurement: gene expression by in situ hybridization

High expression (669):
GABRA2, SMARCA2, KRT81, NAT10, VARS2, PRKD1, HIKESHI, HOXC6, STPG3, HOXB6, KIF6, CHRNG, CENPL, FBXO24, SYNE4, SLC60A2, TAS1R3, SART1, CDKN2AIP, SPATC1L, UBTD1, PAX8, RARRES1, ING5, FNDC7,
GSC, CBX1, THG1L, PTGFR, MAT1A, FAM171A2, CNFN, SHLD2, POC5, JAKMIP2, LRP12, ECI2, PCDHB2, NUBP1, POLM, TNNI2, C16orf54, DMRT3, MICU3, DUSP28, PTRH1, HOXB5, RTP1, LOC100129361, ANKRD13C,
ST6GALNAC1, C18ORF21, CCDC102A, LSM1, OSGEPL1, INTS2, SEMA5B, ASXL2, PLCD4, PFKFB1, HMGCLL1, F2RL2, DLX3, GP2, MOS, LRIG2, MC4R, ZUP1, E2F4, PTPN7, EP400, RAB38, LITAF, MIDEAS, OR6B1,
TIMM17A, NDUFA12, ATP9A, PAQR3, SCN4A, TEN1, SHROOM2, POLD3, PLA2G12A, GEN1, CORO6, IL21R, LYZL6, XKR9, GABPB1, SEMA6B, INTS6L, ASB6, RAB32, CAPG, GUCD1, TLCD3B, DDA1, PODN, TXLNG,
SLC44A1, CITED2, RILP, TAF1B, SLC34A1, C5orf47, EVI2A, CBLIF, SLC40A1, KBTBD11, FNBP4, CCDC68, KLHL40, GPANK1, ADAM9, CD22, HSD17B1, BCL2L15, MORC4, CHRNE, ZKSCAN2, TBC1D2, TNNI1, CNOT11, NECTIN4,
CFAP300, GUCA2A, TOR1AIP1, NR1H2, TCAF2, PPHLN1, SERPINB1, ITGB1BP2, GEMIN7, CCDC87, IFFO1, CYP2R1, NAT9, STK35, TRMT2B, HOXA2, KMT2B, NMU, STUB1, TRIM37, ARSI, CA13, ZNF585A, CLDN17, OSER1,
GXYLT1, HSP90AB1, DDIT4, ZNF280C, DEF6, CPN2, TMED6, TROAP, GK2, MISP, NKIRAS2, NT5DC1, HORMAD2, FBXO7, ZNF511, TRAPPC2L, ZNF24, PROX2, OR51I2, SMCR8, PPP2R5E, CARD19, ADAMTS5, CCR5, USP31,
TIMM21, SCUBE3, IKZF4, GOLT1A, TBX20, RGS10, GNA13, CYP4F8, GPR108, TRIM2, CDX2, SH2D4A, DCAF15, ADAM32, COXFA4L3, MUM1, AK8, HIGD1A, SERTAD3, TC2N, PIK3CG, PRRG2, CMC1, GALNT6, FLVCR2,
TRIM29, GHRH, TBCB, CCDC59, PKMYT1, NEK4, MLXIP, ZNF212, CITED1, BPIFB4, ZNF438, CAMKMT, ZNF559-ZNF177, NARS1, AASS, HPD, TICAM2, AGTRAP, KCNA1, ELMOD2, ZNF8, TOMM40, ANKRD16, TBC1D12, SPICE1,
BICD2, CTR9, BACC1, LRRIQ3, PLA2G2D, TCF7L1, CPVL, FASTKD1, SIT1, NOD1, KLHL21, CBFA2T2, UGT8, RBM19, EBF1, SFMBT2, CAMTA1, LYSMD2, ESPNL, DCLRE1A, DOK3, ATP23, RALGPS1, CCDC121, ZNF646,
FUT7, MAPK6, ENGASE, MRPL45, MPZ, TCEANC2, GLOD5, KAT2B, PLIN4, GNE, SLC45A4, TJAP1, KIAA2013, GFUS, SALL3, SLC25A30, MRTO4, TSHZ1, CEP57L1, AANAT, IVD, GAS2, TLK2, EAF1, C1orf216,
PFKFB3, SNRPD1, RHOF, REEP4, KARS1, ARL6IP6, CHIC2, PLK1, SPATA9, RPS19BP1, TNS4, MPP1, ERBB2, CBX3, MCF2, P2RX3, TFAP2A, SEPTIN14, BAZ1A, TRPM2, TTC33, FBLN7, MCM5, JMJD6, NAP1L2,
IL17D, GFOD2, EPC1, CHP2, SSRP1, CNTD1, TMPRSS5, SALL2, BICRA, ZBTB37, SMIM3, ATG16L2, FBN2, ZCCHC8, HOXB2, HSPB7, KIRREL1, IQCB1, UBXN7, TAF13, SMIM20, BAZ1B, MTUS2, VWA5B2, ADAD2,
ELAC2, ELOA, CST9L, VEGFA, DPP9, RSPO4, SMIM19, CIAO1, LPCAT2, EHMT2, PLD5, BCL7B, NPPC, HAPSTR1, GLUD1, BCOR, SNPH, SLC22A8, C19orf81, ASPG, GMNN, RALBP1, EIF4B, PCDHB11, PDLIM2,
NBEAL2, HTRA4, EML4, CYP26B1, FYTTD1, HOXA5, HNF1B, ADCY4, ZNF354C, CHD6, ZMAT1, ZNF729, AMOTL2, UBE4B, SEC14L4, IMPG2, FAF1, GHITM, ASIC1, CCR7, ZC3HAV1L, GIMAP1-GIMAP5, FBXO46, SSPOP, CYBC1,
ACBD6, H2BC18, ADGRG3, COX11, CD274, PEX10, DCAF10, ZNF764, COPS7B, ZCCHC24, ZNRF2, ZNF444, IWS1, ADAMTS20, PCMTD1, CHRNA1, LRP3, NFAM1, GLDN, MROH6, TOPORS, YOD1, MME, PSTK, CAMK2G,
TLR7, HABP4, STAT5A, ANAPC1, GPR21, RUNDC1, RPS20, CLUH, ESRP2, SUGT1, HNRNPH2, GLIS2, CLGN, KLC2, FBXO31, KIF3B, TNFSF13B, BNIP3, UNC5B, COIL, DPYS, LYG1, FTH1, HIBCH, PKD1L3,
BDKRB2, SLC35G1, RNASEH2A, ACR, TGFBRAP1, AFM, C1QTNF12, CDH3, VWA5A, PTTG1, DCAF12L2, VPS37A, PRELID3A, ADAM7, OSBPL7, CSNK1G3, CPLANE2, CFD, RNF157, PTHLH, CTSE, PRICKLE3, DIP2B, CCT2, ZNF592,
MAPK13, IKZF1, PIGO, SCFD2, C14orf39, VTA1, ERICH6B, SHB, FBXO5, CRLF2, RRH, FBXO36, PNKD, LRRC75B, RASAL3, ALG1, LPAR6, H2AJ, CFAP299, CACNA2D4, PGBD1, SLC36A4, ADGRE5, KDM3B, ERBB3,
IFT88, EPHX3, GBX1, MBP, SAMD4A, SPATA20, C1orf159, ETV6, MBNL1, ZNF384, NFAT5, KANSL1L, TMEM242, DHX38, HTRA3, PTRHD1, HTR2B, KRT79, SRM, ANKRD11, PI4K2A, HMGXB4, NSD1, SLC25A10, CFAP77,
SERTAD2, ABCF2, C5AR2, GDI2, HGS, SLC9A1, NAA10, SIAH2, RGSL1, B3GALT5, ACTR10, EBF3, H2AZ1, IL12RB2, DNAJC8, MFSD8, EPHB4, CCDC120, TMEM171, PMS2, TIFAB, NR1D2, ITGAX, BOLA3, WNK1,
NFE2L2, HOXB1, C1orf116, ADAP2, SH3TC1, PAQR9, RBCK1, ANKRD9, IQGAP3, KCNAB3, RBM12, MECR, EPHA10, DNASE1, URGCP, ELMOD3, CTSK, EID2B, FLYWCH1, GLYAT, TIMM9, MRM1, RSAD1, SSTR5, OARD1,
ARPC5L, UGT2A3, HSDL1, KIAA0930, RASSF4, PIPOX, FOXD1, LEPROTL1, MRPS10, SVIP, UCK2, KHDC4, POGLUT1, GPR183, BTBD16, SPIN4, LIPT2, REPS1, ICAM4, ZKSCAN1, ASCC3, PRKCQ, SZT2, DYNLT2B, AAMDC,
TKFC, ALKBH6, GBF1, IMPDH1, HAPLN4, DDX19B, ZNF654, MRPL37, QTRT2, ALMS1, TSC1, DKC1, CAMSAP3, CABP2, GOLT1B, GADD45B, PCYOX1L, LYSMD1, PCDHB15, PHOSPHO1, GDF7, TMEM231, RBP2, PCDHA12, GLRB,
TNRC18, APOA4, SLC12A9, MEDAG, KCNQ1, ULK1, BCL2A1, NLRP10, DDX25, ARL13B, KCNIP1, CLEC4F, FNDC11, ASXL1, GPX5, UTP6, PIK3R6, LINGO4, CRACR2B, SIAH3, SGCA, MED23, ASAH2, TSEN2, TNFSF12,
STAR, NXF1, OAS1, LDLRAP1, TPRA1, GRIN1, SEPTIN10, CDNF, ADRA2C, RNF208, CCNA2, CFAP263, ARID5B, GFER, NUDT17, SUPT16H, BFSP1, OLFML2B, CDYL, CSTF1, TTC39A, ENTPD7, LRRC3C, STIL, EPC2,
SKA1, LGI2, SF3B4, PFN2, CIMAP2, BRMS1, SERTAD1, BRICD5, EEF2, CHGA, LARP4B, TMEM234, BARX1, ABCA5, TAF2, FNDC3A, EMID1, SAMD10, AKAP7

Low expression (576):
P4HA1, TSNAX, ATP6V1F, TFCP2L1, ERGIC1, SPCS1, ACER3, AGR3, TBC1D13, CD69, UBE2A, EIF5A, ATXN7L1, SYNGR1, NDUFS4, NRARP, MERTK, XTBD1, MIS12, MCRIP1, CPXM2, ST6GAL2, GIGYF2, PKM, VPS26A,
SLC25A42, PCGF1, CPA3, LRRC8D, FEM1B, MTTP, FERRY3, ACYP1, HEY1, ANTXR1, SETDB2, KBTBD7, PIK3C2A, DVL1, POLL, FREY1, C7, WDR26, SUPT5H, CYB5R4, GLT6D1, GMEB1, CYC1, SUCO, CBY1,
PIK3C2G, PHYKPL, ARMCX2, PHF13, FGD5, TRAPPC14, TBXT, DCAF12, ATG13, SELENOW, LLPH, PANK1, FIBIN, RAD54L, FERMT2, BBS4, RCOR2, FCGR2B, HSD17B10, TRMT44, TRPT1, CNPY4, RNASEK, SAYSD1, TSGA13,
TMCO6, CCDC117, TPST1, RAB1A, CAMSAP2, ARID3B, KLHL20, SIL1, VCF1, PTPRN2, DOHH, KCNMB4, MYG1, WDR74, OR6A2, DAPK2, EFCAB11, ACAD10, RIPK3, TBCK, RNASE2, MFSD11, COL6A2, IVNS1ABP, CFAP74,
KIF23, SERPINB2, RAB11FIP4, PRR12, TOE1, DYM, UBE2K, ATAD1, CCDC28A, BLVRB, SAMD5, MAU2, GPR142, RAD9B, DLGAP4, STX5, MTFR1L, ECT2, MADD, ADAMTS15, NECTIN2, HNF4G, PPRC1, GPAT3, SOX18,
ZHX1, CXXC4, CAMKK2, NCOA3, SNX6, MISO1, TMEM256, MCM4, MCFD2, REC114, NHLRC2, BANP, RNF10, ADIPOQ, TEPSIN, EIF2S1, PMM2, CCNK, DNAL4, TMEM38A, WDR48, CHURC1, UPB1, SDK2, PHYH,
PCBP4, PXDN, AHR, TMA7, SLC25A32, FAM229B, PARD3B, ARHGAP20, PLCZ1, AGO3, EIF4E2, TFAM, RNF14, PIGY, SPATS2, SLC16A13, BTBD7, CHAC2, RAB33B, SQLE, RAB33A, SLC25A27, WDR5, GRN, CDIPT,
PIANP, TBC1D10C, BARX2, UPF1, SAP30BP, TMTC3, SYT9, TCP11L2, TNR, SLC25A21, RAB11FIP3, PM20D1, SIRT1, FMC1, TPM3, TDRD5, KCNK15, LLGL2, SCP2D1, GABRA1, DCTN3, HERC1, RHBDL1, EEF1B2, LRRC38,
BTAF1, CGAS, CMTR1, LIN37, LYRM4, SOAT1, SNAP29, TMED3, COMMD3, YBX1, PTGS2, IL4, XPC, ARCN1, DCAF13, LRRD1, USE1, PRR23A, CBX7, PACSIN1, ANKS3, ZNF565, USP4, CALHM2, SH3D19,
TP63, SLC44A5, TMEM200A, RTCB, HEMGN, ALDH6A1, WWP2, EDEM3, GRAMD1A, RBM12B, ZNF236, FRY, DOLPP1, SETX, NME7, FYB2, BAIAP2, CCNL1, OR10W1, NAGLU, SLC6A20, EXOC7, TBC1D32, CFP, PPP1R9A,
RPL13, POMGNT1, CYP11A1, COMMD10, FCRLA, FHIP2A, NDEL1, TM9SF3, IL27RA, CDPF1, LIPG, RPAP3, ASXL3, NACC1, CD109, NPEPPS, MEA1, DTX2, MAP3K10, KRT40, VANGL1, ERP44, RSPO1, HDGFL2, ZNF25,
TMEFF2, ARHGEF26, MDM4, MN1, EGFL7, TRUB1, FMO1, SLC26A2, NEDD8, DYNC2LI1, CLSTN3, SLC39A10, MLYCD, ACTG1, CRTC3, RTL6, ANGPTL1, FGD6, CNOT6L, MAF1, ERCC1, PKP4, CREB3, RSPH3, SENP2,
TMEM219, SLC25A19, RPL31, SMC1B, MCM2, TRIM55, EPCAM, SYCE3, KRAS, TMEM204, FAM91A1, ELFN2, COTL1, TNNT1, IYD, FAM110A, AMT, CCDC97, LRAT, NIN, MYCBP, CBR4, PDCD6, ADNP2, VAMP4,
ZIC4, INHA, RNF169, RPL11, TAS2R10, ANGPT4, GJB4, ANKRD23, SFXN3, BANF1, KATNAL1, TRAFD1, GAMT, ROPN1L, PEA15, SPRED1, C10orf53, ZNF280D, TSPAN33, NAGPA, TNFSF4, APEX2, ABCA13, PGRMC2, PPP1R11,
DDB2, ZNF286A, HECW2, OR6N1, ABL2, BTBD6, PLIN5, SAMD11, RIT1, LECT2, PCMTD2, MRPL35, DCTN4, ETF1, NR2C2, PRPS1L1, SMAP2, TMEM183A, TSPAN11, EXOSC7, KCTD14, RRAS2, DSG4, GPR50, ARL2BP,
DGKG, TAPBPL, LTK, CSNK1E, RPS3, LAMP2, SAXO5, MIX23, R3HDM2, ZAP70, UNKL, ZNF226, KLHDC8B, RC3H1, ZFP92, BEX1, MED27, MAGT1, RPL22, C2CD5, VMAC, ECI1, STAT6, ENOX1, VPS52,
A3GALT2, SLC9A5, SHE, MAPK8IP1, PTP4A3, TUBGCP3, AGR2, SGCE, TOM1, COQ4, CCNJ, TMBIM6, TRIM8, SEMA6C, DYNLRB2, PRR14, TOLLIP, VPS11, MORN4, MRPL27, CGREF1, PHETA2, ZBTB33, SLC24A3, NLGN3,
MATN4, MICAL1, EXTL1, EXOC4, NFYB, CTNS, KRI1, FCF1, BBS9, MTA1, RARG, NELL2, ESYT2, RANBP1, BZW1, ANXA13, GRIP1, ANKRD44, NEUROG2, BORCS7, OR4Q3, NIBAN1, ZNF644, PIK3IP1, SLC50A1,
ZNF296, WRNIP1, SNX10, CHCHD3, XRCC4, FBXW11, BRDT, ST6GALNAC3, PSMA1, ELF1, SEMA3C, ARL6IP5, SHPK, HSPA4, TPD52, ZP2, C14orf119, SNTG2, API5, CACNG8, SLC2A12, ARPC3, RIBC2, NPAS1, CLEC7A,
NEK7, HBS1L, UBR3, RPTN, NUBP2, OXCT1, MYSM1, DCC, EGLN2, PUSL1, ILK, TMEM201, UTP15, FLAD1, LYPD8, KRTAP15-1, HSD3B7, TUBGCP6, ZNF648, RPS15A, OSBPL2, AVPR1A, DNAJA3, HYOU1, MGAT1,
NUDC, TECPR2, MTMR9, PDCD4, IL4I1, ARFGAP2, FBXO8, MYL6B, GTF3C2, PRSS45P, ZC3HAV1, ZNF410, LURAP1, MARCHF10, TTK, SSR4, LIN52, POLB, TM4SF5, NR2C1, SMPDL3A, MMS19, PROX1, ACKR2, ALG8,
VPS54, TLE3, EIF3L, ARFGAP3, FCER1A, ITM2B, TRMT2A, TGFB1, SPRYD7, RIPOR1, AWAT2, CDK5RAP3, PTK2, SEMA4C, RPS21, DAB1, PRMT6, ATP6V0D1, SULF2, SDHC, DTL, WNT6, PPP6R1, GAPVD1, SLCO4C1,
ADAMTS13, SV2B, RFX2, COPZ2, CYP4F22, RAD51C, DIAPH3, LRRC10, DNAJC4, RNF121, ASPSCR1, ANKRD52, VPS33A, RCHY1, GALNT16, LDB1, TFAP2C, LOC100505767, PTPRO, NSUN4, ZC2HC1B, HNRNPK, SERAC1, COMT, TCTA,
CTSC

Gene list: superficial stratum of r9Tr
